microRNA set: regulation of collagen catabolic process (GO:0010710)
Species: Rattus norvegicus
Database: miEAA, GO Annotations indirect mature

microRNAs (2):
rno-miR-124-3p, rno-miR-29b-3p
